Respiratory system_CT1_lung perichondrial fibroblast
Homo sapiens, Harmonizome dataset HuBMAP ASCT+B Annotations

Link: http://purl.obolibrary.org/obo/CL_4033026
Set type: cell type
Association: gene-cell type associations from curated genetic association studies
Measurement: association by various assays and literature curation

Genes (8):
MFAP4, FBLN1, LUM, COL1A2, COL6A3, SOX9, COL2A1, DCN
